Organism: Homo sapiens
Source: Probes & Drugs

Targets (6):
- GAA (alpha glucosidase): biochemical pActivity 4.6
- GPR17 (G protein-coupled receptor 17): cellular pActivity 6.29
- NFO: biochemical pActivity 4.65
- P2RX1 (purinergic receptor P2X 1): biochemical pActivity 5.94
- P2RX3 (purinergic receptor P2X 3): biochemical pActivity 4.89; cellular pActivity 4.89
- P2RY1 (purinergic receptor P2Y1): antagonist; biochemical pActivity 7.05; cellular pActivity 6.32

Compound: MRS2179
